Relations of Homo sapiens SLC35A5 in curated interaction databases, through Pathway Commons

SLC35A5 interacts with ACOT1 (BioGRID) [PMID 33961781]; ACTL6B (IntAct/BioGRID) [PMID 28514442, 33961781]; CANX (BioGRID) [PMID 35271311]; CSGALNACT2 (IntAct/BioGRID) [PMID 26186194, 28514442, 33961781]; DDX39A (BioGRID) [PMID 32393512]; FKBP8 (IntAct/BioGRID) [PMID 32296183]; GATM (BioGRID) [PMID 33961781]; HNF4A (BIND) [PMID 14988562]; HNRNPU (IntAct/BioGRID) [PMID 30021884]; LGALS8 (IntAct/BioGRID) [PMID 26186194, 28514442, 33961781]; MBOAT7 (IntAct/BioGRID) [PMID 26186194, 28514442]; RHOB (BioGRID) [PMID 26186194]; RNF208 (BioGRID) [PMID 31862882]; SACM1L (IntAct/BioGRID) [PMID 32296183]; SLC41A1 (BioGRID) [PMID 26186194]; TMEM100 (IntAct/BioGRID) [PMID 32296183]; TMEM72 (IntAct/BioGRID) [PMID 32296183]; TNKS (IntAct/BioGRID) [PMID 26186194, 28514442, 33961781]; TNKS2 (IntAct/BioGRID) [PMID 26186194, 28514442, 33961781].